# PRLR

Organism: Homo sapiens
Source: miEAA, miRTarBase mature

microRNAs (53):
- hsa-miR-770-5p
- hsa-miR-760
- hsa-miR-5701
- hsa-miR-548az-3p
- hsa-miR-4496
- hsa-miR-548f-3p
- hsa-miR-587
- hsa-miR-636
- hsa-miR-4719
- hsa-miR-6873-3p
- hsa-miR-668-5p
- hsa-miR-5581-3p
- hsa-miR-4290
- hsa-miR-2277-3p
- hsa-miR-4787-3p
- hsa-miR-4712-5p
- hsa-miR-548a-3p
- hsa-miR-4279
- hsa-miR-4287
- hsa-miR-548e-3p
- hsa-miR-554
- hsa-miR-548e-5p
- hsa-miR-4685-3p
- hsa-miR-1181
- hsa-miR-6800-3p
- hsa-miR-218-5p
- hsa-miR-6769b-3p
- hsa-miR-7110-3p
- hsa-miR-584-5p
- hsa-miR-130b-5p
- hsa-miR-4753-3p
- hsa-miR-7157-5p
- hsa-miR-3925-3p
- hsa-miR-5582-3p
- hsa-miR-205-5p
- hsa-miR-1249-3p
- hsa-miR-6726-3p
- hsa-miR-6720-3p
- hsa-miR-5680
- hsa-miR-4723-3p
- hsa-miR-5585-3p
- hsa-miR-204-5p
- hsa-miR-4310
- hsa-miR-518c-5p
- hsa-miR-6817-3p
- hsa-miR-6807-5p
- hsa-miR-211-5p
- hsa-miR-6832-3p
- hsa-miR-5579-5p
- hsa-miR-548ar-3p
- hsa-miR-181a-5p
- hsa-miR-6872-3p
- hsa-miR-3183
